Vasculitis of the Skin
Homo sapiens, Rat Genome Database disease ontology annotations

Inflammation of the blood vessels in the skin.

Identifier: DOID:9003779
Synonyms: Cutaneous vasculitis
Parent terms: is a vasculitis
Evidence codes: IAGP association of genotype and phenotype

Genes annotated directly (1):
- CCL2 (C-C motif chemokine ligand 2): susceptibility, IAGP PMID:11844145
